Jund (jun D proto-oncogene, AP-1 transcription factor subunit)
Mus musculus, TransmiR v3, ChIP-seq

Level 1: binding at a predicted promoter (248):
mmu-let-7a-2, mmu-mir-100, mmu-mir-101c, mmu-mir-106b, mmu-mir-1191a, mmu-mir-12180, mmu-mir-12181, mmu-mir-12182, mmu-mir-12183, mmu-mir-12185, mmu-mir-12187, mmu-mir-12188, mmu-mir-12191, mmu-mir-12192, mmu-mir-12193, mmu-mir-12195, mmu-mir-12196, mmu-mir-12197, mmu-mir-12198, mmu-mir-12201, mmu-mir-12202, mmu-mir-12203, mmu-mir-12205, mmu-mir-12206, mmu-mir-1231,
mmu-mir-125b-1, mmu-mir-125b-2, mmu-mir-1271, mmu-mir-128-1, mmu-mir-129-1, mmu-mir-129b, mmu-mir-130c, mmu-mir-132, mmu-mir-135b, mmu-mir-138-2, mmu-mir-139, mmu-mir-142a, mmu-mir-142b, mmu-mir-15a, mmu-mir-16-1, mmu-mir-1668, mmu-mir-187, mmu-mir-188, mmu-mir-1893, mmu-mir-1902, mmu-mir-1907, mmu-mir-1933, mmu-mir-1934, mmu-mir-1941, mmu-mir-1942,
mmu-mir-1945, mmu-mir-1954, mmu-mir-195a, mmu-mir-1962, mmu-mir-1963, mmu-mir-1964, mmu-mir-1968, mmu-mir-196a-1, mmu-mir-1970b, mmu-mir-1970c, mmu-mir-203b, mmu-mir-204, mmu-mir-212, mmu-mir-218-2, mmu-mir-219a-1, mmu-mir-219a-2, mmu-mir-23a, mmu-mir-23b, mmu-mir-24-1, mmu-mir-24-2, mmu-mir-25, mmu-mir-27a, mmu-mir-27b, mmu-mir-2861, mmu-mir-3065,
mmu-mir-3074-2, mmu-mir-3081, mmu-mir-3083b, mmu-mir-3086, mmu-mir-3089, mmu-mir-3093, mmu-mir-3097, mmu-mir-3099, mmu-mir-3100, mmu-mir-330, mmu-mir-338, mmu-mir-342, mmu-mir-34a, mmu-mir-34b, mmu-mir-34c, mmu-mir-350, mmu-mir-3547, mmu-mir-362, mmu-mir-378a, mmu-mir-3960, mmu-mir-3971, mmu-mir-449a, mmu-mir-449b, mmu-mir-449c, mmu-mir-455,
mmu-mir-466j, mmu-mir-484, mmu-mir-486a, mmu-mir-497a, mmu-mir-497b, mmu-mir-500, mmu-mir-501, mmu-mir-505, mmu-mir-5098, mmu-mir-5101, mmu-mir-5103, mmu-mir-5104b, mmu-mir-5106, mmu-mir-5107, mmu-mir-5110, mmu-mir-5113, mmu-mir-5119, mmu-mir-5129, mmu-mir-5130, mmu-mir-5135, mmu-mir-5136, mmu-mir-532, mmu-mir-5615-1, mmu-mir-5620, mmu-mir-5623,
mmu-mir-5624, mmu-mir-5625, mmu-mir-5627, mmu-mir-6236, mmu-mir-6240, mmu-mir-6346, mmu-mir-6347, mmu-mir-6353, mmu-mir-6360, mmu-mir-6361, mmu-mir-6365, mmu-mir-6367, mmu-mir-6374, mmu-mir-6376, mmu-mir-6377, mmu-mir-6386, mmu-mir-6391, mmu-mir-6397, mmu-mir-6398, mmu-mir-6399, mmu-mir-6416, mmu-mir-6417, mmu-mir-6546, mmu-mir-674, mmu-mir-680-1,
mmu-mir-680-3, mmu-mir-688, mmu-mir-6899, mmu-mir-6909, mmu-mir-6911, mmu-mir-6914, mmu-mir-6915, mmu-mir-6919, mmu-mir-6923, mmu-mir-6924, mmu-mir-6926, mmu-mir-6927, mmu-mir-6930, mmu-mir-6932, mmu-mir-6933, mmu-mir-695, mmu-mir-6950, mmu-mir-6951, mmu-mir-6953, mmu-mir-6956, mmu-mir-6957, mmu-mir-6974, mmu-mir-6975, mmu-mir-6980, mmu-mir-6981,
mmu-mir-6982, mmu-mir-6988, mmu-mir-6991, mmu-mir-6995, mmu-mir-6996, mmu-mir-6997, mmu-mir-700, mmu-mir-7001, mmu-mir-7006, mmu-mir-701, mmu-mir-7011, mmu-mir-7012, mmu-mir-7015, mmu-mir-7023, mmu-mir-7030, mmu-mir-7038, mmu-mir-7047, mmu-mir-7055, mmu-mir-7057, mmu-mir-7059, mmu-mir-7060, mmu-mir-7063, mmu-mir-7076, mmu-mir-7080, mmu-mir-7085,
mmu-mir-7086, mmu-mir-7088, mmu-mir-7094-1, mmu-mir-7118, mmu-mir-718, mmu-mir-721, mmu-mir-7220, mmu-mir-7223, mmu-mir-7226, mmu-mir-7227, mmu-mir-7233, mmu-mir-7235, mmu-mir-7239, mmu-mir-760, mmu-mir-762, mmu-mir-7652, mmu-mir-7653, mmu-mir-7658, mmu-mir-7659, mmu-mir-7666, mmu-mir-7671, mmu-mir-7673, mmu-mir-7677, mmu-mir-7678, mmu-mir-7679,
mmu-mir-7681, mmu-mir-7687, mmu-mir-7688, mmu-mir-7b, mmu-mir-8094, mmu-mir-8095, mmu-mir-8096, mmu-mir-8099-1, mmu-mir-8100, mmu-mir-8102, mmu-mir-8107, mmu-mir-8111, mmu-mir-8113, mmu-mir-8116, mmu-mir-8119, mmu-mir-8120, mmu-mir-873a, mmu-mir-874, mmu-mir-876, mmu-mir-9-1, mmu-mir-93, mmu-mir-9768, mmu-mir-9769

Level 2: binding at a promoter supported by high-throughput data (337):
mmu-mir-692-1, mmu-mir-7212, mmu-mir-6983, mmu-mir-7092, mmu-mir-3094, mmu-mir-6898, mmu-mir-7061, mmu-mir-7062, mmu-mir-8103, mmu-mir-7068, mmu-mir-96, mmu-mir-7073, mmu-mir-5046, mmu-mir-677, mmu-mir-7051, mmu-mir-344d-1, mmu-mir-6963, mmu-mir-344g, mmu-mir-7650, mmu-mir-7070, mmu-mir-151, mmu-mir-6938, mmu-mir-7237, mmu-mir-6955, mmu-mir-5133,
mmu-mir-598, mmu-mir-6903, mmu-mir-7682, mmu-mir-664, mmu-mir-6345, mmu-mir-30a, mmu-mir-6922, mmu-mir-5121, mmu-mir-30e, mmu-mir-214, mmu-mir-1930, mmu-mir-7036b, mmu-mir-3057, mmu-mir-7064, mmu-mir-1894, mmu-mir-7031, mmu-mir-6992, mmu-mir-6537, mmu-mir-33, mmu-mir-7093, mmu-mir-7049, mmu-mir-1982, mmu-mir-3569, mmu-mir-124-3, mmu-mir-199a-1,
mmu-mir-210, mmu-mir-6925, mmu-mir-719, mmu-mir-3084-2, mmu-mir-6403, mmu-mir-3098, mmu-mir-7014, mmu-mir-7002, mmu-mir-7670, mmu-mir-5131, mmu-mir-7034, mmu-mir-7090, mmu-mir-7115, mmu-mir-499, mmu-mir-3474, mmu-mir-1943, mmu-mir-7662, mmu-mir-6928, mmu-mir-6966, mmu-mir-5125, mmu-mir-8097, mmu-mir-223, mmu-mir-7021, mmu-mir-6976, mmu-mir-345,
mmu-mir-7039, mmu-mir-3109, mmu-mir-7665, mmu-mir-6952, mmu-mir-7083, mmu-let-7f-2, mmu-mir-466q, mmu-mir-339, mmu-mir-183, mmu-mir-203, mmu-mir-1291, mmu-mir-101b, mmu-mir-219c, mmu-mir-1249, mmu-mir-344d-2, mmu-mir-8101, mmu-mir-3082, mmu-mir-7675, mmu-mir-1898, mmu-mir-697, mmu-mir-6896, mmu-mir-301a, mmu-mir-706, mmu-mir-3068, mmu-mir-3618,
mmu-mir-186, mmu-mir-423, mmu-mir-6917, mmu-mir-877, mmu-mir-1951, mmu-mir-1199, mmu-mir-6998, mmu-mir-7672, mmu-mir-7683, mmu-mir-7069, mmu-mir-6916, mmu-mir-678, mmu-mir-6984, mmu-mir-6921, mmu-mir-185, mmu-mir-491, mmu-mir-8108, mmu-mir-219b, mmu-mir-343, mmu-mir-7655, mmu-mir-148b, mmu-mir-103-2, mmu-mir-5104, mmu-mir-199a-2, mmu-mir-344-2,
mmu-mir-1929, mmu-mir-7081, mmu-mir-6994, mmu-mir-6929, mmu-mir-3620, mmu-mir-103-1, mmu-mir-7077, mmu-mir-344e, mmu-mir-344h-2, mmu-mir-8115, mmu-mir-7087, mmu-mir-98, mmu-mir-7219, mmu-mir-181a-1, mmu-mir-5710, mmu-mir-3077, mmu-mir-1950, mmu-mir-6968, mmu-mir-1938, mmu-mir-7058, mmu-mir-1892, mmu-mir-6402, mmu-let-7d, mmu-mir-7647, mmu-mir-7089,
mmu-mir-326, mmu-mir-29b-1, mmu-mir-6958, mmu-mir-3101, mmu-mir-6900, mmu-mir-6418, mmu-mir-686, mmu-mir-3091, mmu-mir-7646, mmu-mir-1927, mmu-mir-8106, mmu-mir-5617, mmu-mir-6541, mmu-mir-7225, mmu-mir-3535, mmu-mir-6359, mmu-mir-671, mmu-mir-7661, mmu-mir-1958, mmu-mir-6967-1, mmu-mir-7676-2, mmu-mir-7050, mmu-mir-7668, mmu-mir-146b, mmu-mir-5622,
mmu-mir-3076, mmu-mir-7079, mmu-mir-6910, mmu-mir-694, mmu-mir-1931, mmu-mir-6912, mmu-mir-30c-2, mmu-mir-8092, mmu-mir-7017, mmu-mir-6990, mmu-mir-704, mmu-mir-29a, mmu-mir-6387, mmu-mir-7119, mmu-mir-7041, mmu-mir-7022, mmu-mir-6965, mmu-mir-7046, mmu-mir-7003, mmu-mir-872, mmu-mir-7674, mmu-mir-3062, mmu-mir-29c, mmu-mir-1981, mmu-mir-7656,
mmu-mir-7651, mmu-mir-5124a, mmu-mir-7084, mmu-mir-6908, mmu-mir-7a-1, mmu-mir-1b, mmu-mir-344-1, mmu-mir-6902, mmu-mir-30d, mmu-mir-3061, mmu-mir-29b-2, mmu-mir-709, mmu-mir-7065, mmu-mir-7082, mmu-mir-693, mmu-mir-6407, mmu-mir-28a, mmu-mir-22, mmu-mir-181b-1, mmu-mir-147, mmu-mir-7075, mmu-mir-6920, mmu-mir-1956, mmu-mir-7029, mmu-mir-7037,
mmu-mir-320, mmu-mir-1839, mmu-mir-6987, mmu-mir-191, mmu-mir-26b, mmu-mir-7078, mmu-mir-3473d, mmu-mir-3473g, mmu-mir-3084-1, mmu-mir-7067, mmu-mir-3087, mmu-mir-5134, mmu-mir-6967-2, mmu-mir-7009, mmu-mir-707, mmu-let-7g, mmu-mir-6516, mmu-mir-7054, mmu-mir-5619, mmu-mir-5116, mmu-mir-7664, mmu-mir-6371, mmu-mir-6977, mmu-mir-7028, mmu-mir-6986,
mmu-mir-1948, mmu-mir-7052, mmu-mir-344h-1, mmu-mir-344d-3, mmu-mir-6931, mmu-mir-6979, mmu-mir-3066, mmu-mir-744, mmu-mir-5616, mmu-mir-1191b, mmu-mir-6897, mmu-mir-15b, mmu-let-7a-1, mmu-mir-1967, mmu-mir-6961, mmu-mir-207, mmu-mir-155, mmu-mir-182, mmu-mir-6539, mmu-mir-3075, mmu-mir-3069, mmu-mir-3088, mmu-mir-1960, mmu-mir-7074, mmu-mir-146a,
mmu-mir-5132, mmu-mir-761, mmu-mir-30c-1, mmu-mir-7019, mmu-mir-6978, mmu-mir-16-2, mmu-mir-5618, mmu-mir-6907, mmu-mir-1192, mmu-mir-6392, mmu-mir-7042, mmu-mir-7020, mmu-mir-7053, mmu-mir-5621, mmu-mir-7648, mmu-mir-6964, mmu-mir-7024, mmu-mir-711, mmu-mir-6946, mmu-mir-3113, mmu-mir-193a, mmu-mir-8112, mmu-mir-1947, mmu-mir-5122, mmu-mir-7032,
mmu-mir-7026, mmu-let-7f-1, mmu-mir-568, mmu-mir-6960, mmu-mir-331, mmu-mir-698, mmu-mir-7048, mmu-mir-1306, mmu-mir-6905, mmu-mir-344c, mmu-mir-6942, mmu-mir-6948, mmu-mir-21a, mmu-mir-3103, mmu-mir-1949, mmu-mir-6999, mmu-mir-6970, mmu-mir-6913, mmu-mir-6904, mmu-mir-7663, mmu-mir-6971, mmu-mir-7236, mmu-mir-340, mmu-mir-344b, mmu-mir-3473e,
mmu-mir-3064, mmu-mir-702, mmu-mir-6769b, mmu-mir-6993, mmu-mir-92b, mmu-mir-7033, mmu-mir-6954, mmu-mir-3572, mmu-mir-425, mmu-mir-7000, mmu-mir-1955, mmu-mir-8098
